GO term: deadenylation-dependent decapping of nuclear-transcribed mRNA
Species: Macaca mulatta
Database: Gene Ontology annotations
Description: Cleavage of the 5'-cap of a nuclear mRNA triggered by shortening of the poly(A) tail to below a minimum functional length.
Identifier: GO:0000290
Synonyms: deadenylation-dependent decapping of nuclear mRNA; deadenylylation-dependent decapping
Parent terms: is a nuclear-transcribed mRNA catabolic process; is a mRNA methylguanosine-cap decapping; part of nuclear-transcribed mRNA catabolic process, deadenylation-dependent decay
Aspect: biological process
Evidence codes: IBA biological aspect of ancestor; IEA electronic annotation

Genes annotated directly (6):
- PATL2 (PAT1 homolog 2): involved in, IBA; IEA
- PATL1 (PAT1 homolog 1, processing body mRNA decay factor): involved in, IBA; IEA
- DCP2 (decapping mRNA 2): involved in, IEA; IBA
- DCPS (decapping enzyme, scavenger): involved in, IBA; IEA
- DCP1B (decapping mRNA 1B): involved in, IEA
- DCP1A (decapping mRNA 1A): involved in, IEA
